Organism: Homo sapiens
Source: Harmonizome dataset KEA Substrates of Kinases
Set type: kinase
Association: substrate-kinase associations from low-throughput or high-throughput phosphoproteomics data
Measurement: association by data aggregation

Genes (1):
- ETS2 (ETS proto-oncogene 2, transcription factor)

Gene set: CDK10
cyclin-dependent kinase 10. The protein encoded by this gene belongs to the CDK subfamily of the Ser/Thr protein kinase family. The CDK subfamily members are highly similar to the gene products of S. cerevisiae cdc28, and S. pombe cdc2, and are known to be essential for cell cycle progression. This kinase has been shown to play a role in cellular proliferation and its function is limited to cell cycle G2-M phase. Multiple transcript variants encoding different isoforms have been found for this gene. [provided by RefSeq, May 2009] (NCBI Entrez Gene Database, 8558)
Link: http://www.ncbi.nlm.nih.gov/gene/8558
